Transcription factor: MLLT3 (MLLT3 super elongation complex subunit)
Organism: Homo sapiens
Source: TFLink, small- and large-scale evidence (part 1 of 2)

Targets (6034):
AAAS, AADAT, AAK1, AANAT, AASDH, AASDHPPT, AATF, ABCA1, ABCA3, ABCA4, ABCA5, ABCB10, ABCB8, ABCB9, ABCC4, ABCG1, ABCG2, ABHD13, ABHD14B, ABHD17B, ABHD3, ABHD5, ABI2, ABITRAM, ABL1,
ABLIM1, ABR, ABRAXAS1, ABRAXAS2, ABT1, ACACA, ACAD9, ACADM, ACADSB, ACADVL, ACAP2, ACAT2, ACBD5, ACCS, ACD, ACER2, ACHE, ACLY, ACO2, ACOT11, ACOT7, ACOX1, ACOX3, ACP1, ACSF3,
ACTB, ACTG1, ACTMAP, ACTN1, ACTN4, ACTR1B, ACTR2, ACTR3, ACTR3B, ACTR3C, ACTR8, ACVR1, ACVR2A, ACVR2B, ACY1, ACYP2, ADA, ADAM15, ADAM22, ADAM9, ADAMTS10, ADAMTS3, ADAMTSL4, ADAP2, ADCK2,
ADCK5, ADD1, ADGRA2, ADGRA3, ADGRE2, ADGRE3, ADGRF3, ADGRG1, ADGRL1, ADIPOR2, ADISSP, ADK, ADNP, ADNP2, ADO, ADPRM, ADPRS, ADRA1B, ADRM1, AEBP1, AEBP2, AFF3, AFG1L, AFG2B, AFMID,
AFTPH, AGA, AGBL2, AGBL3, AGBL5, AGFG1, AGGF1, AGK, AGO2, AGO3, AGPAT1, AGRN, AHCTF1, AHCY, AHCYL1, AHCYL2, AHDC1, AHI1, AHSA1, AHSA2P, AIDA, AIMP1, AIMP2, AK4, AK5,
AK7, AK9, AKAP1, AKAP10, AKAP11, AKAP13, AKAP19, AKAP7, AKAP8, AKAP8L, AKAP9, AKIRIN1, AKIRIN2, AKT2, ALDH3A2, ALDH5A1, ALDOA, ALG1, ALG10, ALG10B, ALG11, ALG13, ALG14, ALG2, ALG3,
ALG5, ALG8, ALG9, ALKBH2, ALKBH5, ALKBH7, ALOX5, ALOXE3, ALS2, ALYREF, AMACR, AMD1, AMIGO2, AMMECR1L, AMN, AMN1, AMPD2, AMPD3, AMZ2, ANAPC1, ANAPC11, ANAPC13, ANAPC2, ANAPC5, ANAPC7,
ANG, ANGEL2, ANGPT1, ANGPTL6, ANK1, ANKAR, ANKEF1, ANKHD1, ANKHD1-EIF4EBP3, ANKLE2, ANKMY1, ANKRA2, ANKRD10, ANKRD11, ANKRD12, ANKRD13A, ANKRD13C, ANKRD13C-DT, ANKRD13D, ANKRD16, ANKRD17, ANKRD18B, ANKRD23, ANKRD24, ANKRD28,
ANKRD36B, ANKRD39, ANKRD40, ANKRD44, ANKRD46, ANKRD49, ANKRD50, ANKRD52, ANKRD6, ANLN, ANO10, ANO6, ANO7, ANO8, ANP32A, ANP32B, ANP32E, ANTKMT, ANTXR2, ANXA2R, ANXA4, ANXA6, ANXA7, AOPEP, AP1AR,
AP1B1, AP1G1, AP1S1, AP1S2, AP2A1, AP2A2, AP2B1, AP2S1, AP3B1, AP3M1, AP3M2, AP3S1, AP3S2, AP4E1, AP4M1, AP4S1, AP5S1, AP5Z1, APBA3, APBB3, APEH, APEX1, APH1A, APH1B, API5,
APLP2, APMAP, APOBEC3C, APOBEC3D, APOLD1, APOM, APOO, APP, APPBP2, APPL1, APPL2, APTX, AQP1, AQR, ARAP2, ARB2A, ARCN1, ARF1, ARF4, ARF6, ARFGAP2, ARFGEF1, ARFGEF2, ARFRP1, ARG2,
ARGLU1, ARHGAP1, ARHGAP11B, ARHGAP15, ARHGAP21, ARHGAP22, ARHGAP25, ARHGAP26, ARHGAP27, ARHGAP32, ARHGAP45, ARHGAP5, ARHGAP9, ARHGDIA, ARHGDIB, ARHGEF19, ARHGEF37, ARHGEF7, ARID1A, ARID1B, ARID2, ARID3B, ARID4A, ARID4B, ARID5A,
ARIH1, ARIH2, ARIH2OS, ARK2N, ARL10, ARL13B, ARL14EP, ARL15, ARL16, ARL2, ARL2-SNX15, ARL4A, ARL6IP1, ARL6IP6, ARL8B, ARMC10, ARMC3, ARMC5, ARMC6, ARMC8, ARMCX5, ARMH1, ARMH3, ARPC2, ARPC3,
ARPC5, ARPC5L, ARPP19, ARRB1, ARRB2, ARRDC1, ARRDC3, ARRDC4, ARSG, ARSK, ARV1, ASB1, ASB3, ASB6, ASCC2, ASCC3, ASDURF, ASF1A, ASF1B, ASH1L, ASH2L, ASIC3, ASMTL, ASNS, ASNSD1,
ASPSCR1, ASXL1, ATAD3A, ATAD3B, ATAD5, ATE1, ATF1, ATF5, ATF7IP, ATG10, ATG101, ATG12, ATG13, ATG16L1, ATG16L2, ATG2A, ATG3, ATG4B, ATG4C, ATG4D, ATG5, ATG7, ATL1, ATL2, ATL3,
ATM, ATMIN, ATN1, ATOSA, ATP10D, ATP11A, ATP13A1, ATP13A3, ATP13A4, ATP1A1, ATP1B2, ATP1B3, ATP2A2, ATP2B1, ATP2B4, ATP2C1, ATP5F1A, ATP5F1B, ATP5F1D, ATP5F1E, ATP5IF1, ATP5MC2, ATP5ME, ATP5MF, ATP5MF-PTCD1,
ATP5MG, ATP5MJ, ATP5PB, ATP5PD, ATP5PF, ATP6AP1, ATP6V0A1, ATP6V0B, ATP6V0C, ATP6V0D1, ATP6V0E2, ATP6V1B2, ATP6V1D, ATP6V1G1, ATP6V1H, ATP7A, ATP7B, ATP8B2, ATP9B, ATR, ATRAID, ATRIP, ATRN, ATRNL1, ATXN1,
ATXN10, ATXN2, ATXN2L, ATXN7, ATXN7L2, ATXN7L3, AUH, AUNIP, AURKA, AURKAIP1, AURKB, AUTS2, AVEN, AVL9, AVPI1, AXDND1, AZI2, AZIN1, B2M, B3GALNT1, B3GALNT2, B3GAT3, B3GNT2, B3GNT5, B4GALT5,
B4GALT6, B4GALT7, BACH1, BAG4, BAG5, BAG6, BAHCC1, BAIAP2, BANF1, BANK1, BANP, BAP1, BAP18, BATF3, BAX, BAZ1A, BAZ1B, BBIP1, BBLN, BBS10, BBS12, BBS2, BBS4, BBX, BCAR3,
BCAS3, BCAS4, BCAT1, BCDIN3D, BCKDHA, BCL2L1, BCL2L13, BCL3, BCL6, BCL7B, BCL9, BECN1, BEND3, BEND6, BEST1, BFAR, BICD1, BICD2, BICRAL, BID, BIK, BIN1, BIRC2, BIRC5, BIVM,
BKGD, BLCAP, BLM, BLOC1S1, BLOC1S3, BLOC1S5, BLOC1S5-TXNDC5, BLOC1S6, BLTP2, BLTP3B, BLZF1, BMAL2, BMF, BMI1, BMP2K, BMPR1A, BMS1, BNIP1, BNIP2, BNIP3, BOD1, BOD1L1, BOLA1, BOLA3, BORCS5,
BORCS8, BPNT1, BPNT2, BPTF, BRAF, BRAP, BRAT1, BRCA1, BRCA2, BRCC3, BRD2, BRD3, BRD7, BRD9, BRF1, BRF2, BRIX1, BRK1, BRMS1, BROX, BRPF1, BRPF3, BRWD1, BSCL2, BSG,
BTAF1, BTBD1, BTBD19, BTBD3, BTBD7, BTD, BTF3, BTF3L4, BTG1, BTG3, BTK, BTRC, BUB1, BUD23, BUD31, BYSL, BZW1, C10orf143, C11orf21, C11orf24, C11orf68, C11orf71, C11orf98, C12orf57, C12orf60,
C12orf76, C14orf39, C15orf61, C16orf46, C16orf54, C16orf86, C17orf100, C17orf67, C17orf75, C18orf21, C18orf32, C19orf25, C19orf38, C19orf47, C19orf48P, C19orf53, C1orf105, C1orf122, C1orf198, C1orf35, C1orf56, C1orf74, C1QBP, C1QTNF6, C1RL,
C2, C21orf58, C22orf46P, C2CD3, C2CD5, C2orf15, C2orf42, C2orf68, C2orf81, C2orf92, C3orf38, C3orf86P, C4orf33, C4orf36, C5, C5AR1, C5orf24, C5orf34, C6orf120, C6orf136, C6orf62, C6orf89, C7orf25, C8G, C8orf33,
C8orf44, C8orf76, C8orf88, C9, C9orf43, C9orf78, C9orf85, CA13, CA2, CAAP1, CAB39, CAB39L, CABIN1, CABLES1, CABLES2, CACHD1, CACNA2D4, CACNB4, CACUL1, CACYBP, CAGE1, CALCOCO1, CALHM6, CALM1, CALM2,
CALM3, CALN1, CAMK1D, CAMLG, CAMTA1, CAND1, CANX, CAP1, CAPN12, CAPN14, CAPN15, CAPN2, CAPN3, CAPN5, CAPRIN1, CAPRIN2, CAPZA1, CAPZB, CARD14, CARD8, CARHSP1, CARINH, CARM1, CARMIL1, CARNMT1,
CARS1, CARS2, CASC3, CASKIN2, CASP6, CAST, CASTOR1, CATSPERD, CAV2, CBFA2T3, CBFB, CBLL1, CBLN3, CBR4, CBX1, CBX2, CBX3, CBX5, CBY1, CC2D2B, CCAR1, CCAR2, CCDC102A, CCDC102B, CCDC106,
CCDC112, CCDC117, CCDC121, CCDC122, CCDC124, CCDC13, CCDC14, CCDC142, CCDC146, CCDC148, CCDC15, CCDC157, CCDC163, CCDC170, CCDC171, CCDC174, CCDC18, CCDC183, CCDC186, CCDC187, CCDC191, CCDC25, CCDC3, CCDC30, CCDC40,
CCDC42, CCDC43, CCDC47, CCDC51, CCDC59, CCDC6, CCDC61, CCDC62, CCDC66, CCDC7, CCDC71, CCDC77, CCDC83, CCDC88A, CCDC88C, CCDC90B, CCDC91, CCDC97, CCHCR1, CCL3L1, CCM2, CCNA1, CCNB2, CCND1, CCND2,
CCND3, CCNDBP1, CCNE2, CCNG1, CCNG2, CCNH, CCNI, CCNK, CCNL1, CCNL2, CCNT1, CCNT2, CCRL2, CCSAP, CCSER1, CCSER2, CCT2, CCT4, CCT6B, CCT7, CCT8, CD164, CD247, CD274, CD2AP,
CD2BP2, CD300LG, CD36, CD44, CD47, CD55, CD63, CD68, CD72, CD83, CD99, CDC14A, CDC14B, CDC16, CDC20, CDC23, CDC25A, CDC25C, CDC26, CDC27, CDC34, CDC37, CDC37L1, CDC40, CDC42,
CDC42SE1, CDC42SE2, CDC6, CDC73, CDCA3, CDCA5, CDCA7, CDCA7L, CDHR2, CDIP1, CDK11A, CDK11B, CDK12, CDK13, CDK16, CDK17, CDK19, CDK2, CDK20, CDK4, CDK5RAP1, CDK5RAP2, CDK9, CDKL1, CDKL3,
CDKN1A, CDKN1B, CDKN2AIP, CDKN2C, CDNF, CDPF1, CDR2, CDS2, CDV3, CDYL, CEBPG, CEBPZ, CELF1, CELF2, CELF6, CENPA, CENPB, CENPBD1P, CENPF, CENPK, CENPL, CENPM, CENPQ, CENPS, CENPS-CORT,
CENPT, CENPU, CEP126, CEP128, CEP135, CEP162, CEP164, CEP170, CEP19, CEP250, CEP295, CEP43, CEP44, CEP57, CEP57L1, CEP63, CEP68, CEP78, CEP83, CEP95, CERS2, CERS4, CERS5, CERS6, CES2,
CETN2, CETN3, CFAP119, CFAP20, CFAP210, CFAP298, CFAP298-TCP10L, CFAP36, CFAP410, CFAP418, CFAP43, CFAP54, CFAP61, CFAP68, CFAP69, CFAP97, CFAP99, CFL1, CFLAR, CGGBP1, CGRRF1, CHAC1, CHAMP1, CHCHD1, CHCHD3,
CHCHD4, CHCHD5, CHCT1, CHD1, CHD1L, CHD2, CHD3, CHD8, CHD9, CHFR, CHIC2, CHID1, CHLSN, CHML, CHMP1A, CHMP1B, CHMP3, CHMP4A, CHMP6, CHMP7, CHP1, CHPF, CHPT1, CHRAC1, CHST10,
CHST11, CHSY1, CHTF8, CHURC1, CHURC1-FNTB, CIAO1, CIAO2A, CIAO2B, CIAO3, CIAPIN1, CIC, CIMIP5, CIMIP6, CINP, CIP2A, CIPC, CIRBP, CISD2, CITED2, CIZ1, CKAP2, CKAP2L, CKS1B, CKS2, CLASP1,
CLASP2, CLASRP, CLCC1, CLCN3, CLCN7, CLDN1, CLDN16, CLIC1, CLINT1, CLK2, CLK4, CLN5, CLN6, CLNS1A, CLP1, CLPB, CLPP, CLTB, CLTC, CLUH, CLYBL, CMC1, CMC2, CMC4, CMKLR2,
CMPK1, CMPK2, CMTM3, CMTM6, CMTM7, CNBP, CNGA4, CNIH2, CNN2, CNNM2, CNOT11, CNOT2, CNOT3, CNOT6, CNOT6L, CNOT8, CNOT9, CNP, CNPPD1, CNPY2, CNPY4, CNRIP1, CNTLN, CNTRL, CNTROB,
COA1, COA4, COA5, COA6, COA7, COA8, COASY, COG2, COG4, COG5, COG6, COG8, COIL, COL1A1, COL4A1, COMMD1, COMMD10, COMMD3, COMMD3-BMI1, COMMD5, COMMD7, COMT, COMTD1, COP1, COPA,
COPB1, COPB2, COPE, COPRS, COPS2, COPS3, COPS4, COPS5, COPS7A, COPS7B, COPS9, COPZ1, COQ10A, COQ10B, COQ2, COQ4, COQ5, COQ6, COQ7, COQ8A, COQ8B, COQ9, CORO1A, CORO1B, CORO1C,
CORO2A, CORO6, CORO7, COX10, COX14, COX15, COX17, COX19, COX20, COX5A, COX5B, COX6C, COX7C, CPAMD8, CPAP, CPD, CPEB2, CPEB3, CPEB4, CPED1, CPLANE1, CPNE4, CPNE7, CPQ, CPSF4,
CPSF7, CPT2, CPVL, CRACDL, CRACR2A, CRADD, CRAT, CRBN, CRCP, CREB5, CREBL2, CREBRF, CREBZF, CREG1, CRELD2, CREM, CRIM1, CRIP2, CRIPAK, CRK, CRLF2, CRLF3, CRLS1, CRNKL1, CRTAP,
CRTC2, CRY2, CRYBB2, CRYL1, CRYZL1, CSAD, CSGALNACT2, CSK, CSKMT, CSNK1A1, CSNK1D, CSNK1E, CSNK1G1, CSNK1G2, CSNK2B, CSPP1, CSRNP1, CSRNP2, CSTF1, CSTF2T, CTBP2, CTC1, CTDNEP1, CTDP1, CTDSP1,
CTDSP2, CTDSPL2, CTNNAL1, CTNNB1, CTNNBIP1, CTPS1, CTSD, CTSS, CTTN, CUL1, CUL2, CUL4A, CUL4B, CUL5, CUL9, CUTC, CUX1, CWC22, CWC25, CWF19L1, CXCR4, CXorf58, CXXC1, CXXC4, CXXC5,
CYB561A3, CYB561D2, CYB5A, CYB5B, CYB5D1, CYB5D2, CYB5R1, CYB5R4, CYB5R5, CYBA, CYBC1, CYBRD1, CYC1, CYCS, CYFIP2, CYLD, CYP20A1, CYP2R1, CYP4V2, CYP51A1, CYREN, CYRIB, CYSLTR1, CYTH2, DAB1,
DAB2, DACT1, DAD1, DAG1, DALRD3, DAP3, DARS1, DARS2, DAXX, DAZAP2, DBF4, DBNDD1, DBNDD2, DBP, DBR1, DBT, DCAF12, DCAF15, DCAF6, DCLRE1A, DCLRE1C, DCP1A, DCPH1, DCTD, DCTN1,
DCTN6, DCTPP1, DCUN1D1, DCUN1D2, DCUN1D4, DCUN1D5, DCXR, DDB1, DDC, DDHD1, DDI2, DDIAS, DDIT3, DDRGK1, DDX1, DDX17, DDX19B, DDX23, DDX31, DDX39A, DDX39B, DDX3X, DDX3Y, DDX42, DDX47,
DDX49, DDX5, DDX50, DDX52, DDX54, DDX55, DDX59, DDX6, DDX60L, DEAF1, DECR2, DEDD2, DEF6, DEGS1, DEK, DELE1, DENND1A, DENND1B, DENND1C, DENND2D, DENND4B, DENND4C, DENND5B, DENND6A, DEPDC1B,
DEPDC4, DEPDC5, DERL1, DERL2, DERL3, DERPC, DESI1, DESI2, DET1, DEXI, DFFA, DGAT1, DGKA, DGKE, DGKZ, DGLUCY, DHDDS, DHFR, DHFR2, DHPS, DHRS12, DHRS7, DHRS9, DHTKD1, DHX15,
DHX16, DHX29, DHX30, DHX32, DHX36, DHX37, DHX38, DHX40, DHX58, DHX9, DIAPH1, DIAPH2, DIDO1, DIP2A, DIP2B, DIS3, DIS3L2, DKC1, DLAT, DLEU1, DLG1, DLG4, DLGAP4, DLL1, DLST,
DLX2, DLX6, DMAC2, DMAC2L, DMAP1, DMC1, DMGDH, DMRTA2, DMWD, DMXL2, DNAAF10, DNAAF11, DNAAF19, DNAAF5, DNAH7, DNAI1, DNAI4, DNAI7, DNAJA1, DNAJA2, DNAJA3, DNAJA4, DNAJB1, DNAJB12, DNAJB14,
DNAJB2, DNAJB4, DNAJB5, DNAJB6, DNAJB9, DNAJC1, DNAJC10, DNAJC11, DNAJC14, DNAJC17, DNAJC2, DNAJC22, DNAJC3, DNAJC30, DNAJC6, DNAJC7, DNAJC9, DNAL1, DNASE1, DNASE2, DNHD1, DNLZ, DNM1, DNM1L, DNM2,
DNM3, DNMBP, DNMT1, DNMT3A, DNMT3B, DNPH1, DNTTIP1, DOCK4, DOCK7, DOCK8, DOHH, DOLK, DONSON, DOT1L, DPCD, DPF1, DPH6, DPM1, DPM2, DPP3, DPP4, DPP8, DPP9, DPY19L2, DPY19L3,
DPY19L4, DPY30, DPYSL2, DR1, DRAM1, DRAP1, DRC8, DRC9, DRG2, DSCC1, DSE, DSG2, DST, DSTYK, DTD1, DTD2, DTL, DTNB, DTNBP1, DTWD1, DTWD2, DTYMK, DUS1L, DUS2, DUS3L,
DUSP10, DUSP12, DUSP22, DUSP4, DUSP6, DUT, DVL1, DVL2, DXO, DYNC1H1, DYNC1LI1, DYNC1LI2, DYNC2H1, DYNC2I1, DYNC2I2, DYNLRB1, DYNLRB2, DYNLT2, DYNLT2B, DYNLT4, DYRK1A, DYRK2, DYRK3, DZIP3, E2F2,
E2F3, E2F4, E2F5, E2F6, E2F7, E2F8, E4F1, EAF2, EARS2, EBAG9, EBF2, EBNA1BP2, ECE1, ECE2, ECEL1, ECHDC1, ECHDC2, ECI2, ECSIT, ECT2, EDC4, EDEM1, EDF1, EDRF1, EEA1,
EED, EEF1A1, EEF1AKMT3, EEF1AKMT4, EEF1AKMT4-ECE2, EEF1B2, EEF1E1, EEF1E1-BLOC1S5, EEF2, EEF2K, EEFSEC, EEIG2, EFCAB11, EFCAB14, EFCAB7, EFHB, EFHC1, EFHC2, EFHD2, EFL1, EFTUD2, EGFL7, EGLN1, EGLN2, EGR3,
EHBP1, EHD1, EHD3, EHD4, EHMT1, EHMT2, EI24, EID1, EIF1, EIF1AD, EIF1AX, EIF1B, EIF2AK1, EIF2B1, EIF2B2, EIF2B4, EIF2B5, EIF2D, EIF2S1, EIF2S3, EIF3B, EIF3D, EIF3E, EIF3F, EIF3M,
EIF4A1, EIF4A2, EIF4B, EIF4E, EIF4ENIF1, EIF4G1, EIF4G2, EIF5, EIF5A, EIF6, ELAC1, ELAPOR2, ELAVL1, ELF1, ELF2, ELF4, ELK1, ELK3, ELL, ELL3, ELMO1, ELOA, ELOB, ELOC, ELOVL1,
ELP1, ELP2, ELP3, ELP5, ELP6, EMC10, EMC3, EMC4, EMC7, EMC8, EMD, EME1, EME2, EMG1, EMID1, EML3, EML6, ENC1, ENDOG, ENDOV, ENKD1, ENKUR, ENO1, ENO3, ENOPH1,
ENOSF1, ENPP2, ENPP3, ENSA, ENY2, EOGT, EOLA1, EP400, EPAS1, EPB41, EPB41L5, EPC1, EPC2, EPDR1, EPHB4, EPHB6, EPM2A, EPM2AIP1, EPRS1, EPS15, EPS8, ERAP1, ERBB2, ERBIN, ERC1,
ERCC4, ERCC5, ERCC6, ERCC6L2, ERCC8, ERF, ERG28, ERGIC2, ERGIC3, ERH, ERI1, ERI2, ERICH6, ERLEC1, ERLIN1, ERLIN2, ERMARD, ERMP1, ERO1B, ERP29, ERP44, ERV3-1, ERVK3-1, ESCO1, ESCO2,
ESRP1, ESYT1, ESYT2, ETF1, ETFB, ETFDH, ETFRF1, ETNK1, ETS1, ETV1, ETV2, ETV4, ETV5, ETV6, ETV7, EVA1B, EVI2A, EVI5, EVL, EWSR1, EXD1, EXD2, EXD3, EXO1, EXO5,
EXOC1, EXOC2, EXOC6, EXOC7, EXOC8, EXOSC3, EXOSC4, EXOSC5, EXOSC7, EXOSC8, EXOSC9, EXT1, EXTL3, EZH2, EZR, F2RL3, F8, FAABTP, FAAP100, FABP5, FADD, FADS1, FADS2, FAF2, FAIM,
FAM117A, FAM117B, FAM120A, FAM120AOS, FAM120B, FAM120C, FAM133B, FAM13A, FAM13B, FAM149B1, FAM161A, FAM161B, FAM162A, FAM169A, FAM171B, FAM174A, FAM174B, FAM174C, FAM177A1, FAM184A, FAM187A, FAM193A, FAM204A, FAM216A, FAM219A,
FAM219B, FAM221A, FAM222B, FAM227A, FAM227B, FAM229A, FAM229B, FAM234A, FAM241B, FAM32A, FAM47E, FAM53C, FAM76A, FAM76B, FAM86C1P, FAM89B, FAM8A1, FAM91A1, FANCB, FANCC, FANCD2, FANK1, FAR1, FAR2, FARS2,
FARSA, FASTKD1, FASTKD2, FASTKD3, FASTKD4, FBF1, FBH1, FBRS, FBRSL1, FBXL12, FBXL13, FBXL14, FBXL17, FBXL18, FBXL19, FBXL20, FBXL5, FBXL6, FBXL9P, FBXO10, FBXO11, FBXO15, FBXO22, FBXO24, FBXO25,
FBXO28, FBXO30, FBXO31, FBXO32, FBXO33, FBXO34, FBXO36, FBXO38, FBXO4, FBXO42, FBXO43, FBXO45, FBXO46, FBXO48, FBXO7, FBXO8, FBXO9, FBXW11, FBXW2, FBXW4, FBXW5, FBXW7, FBXW8, FBXW9, FCHO1,
FCHSD2, FCMR, FDPS, FDXACB1, FEM1A, FER, FERMT3, FERRY3, FGD3, FGD6, FGFR1, FGFR1OP2, FGGY, FHAD1, FHDC1, FHIP1B, FICD, FIG4, FIP1L1, FIS1, FITM2, FIZ1, FJX1, FKBP10, FKBP11,
FKBP14, FKBP1A, FKBP3, FKBP4, FKBP5, FKBP8, FKBPL, FKRP, FLCN, FLI1, FLNB, FLOT1, FLOT2, FLVCR2, FLYWCH1, FMN2, FMNL2, FMNL3, FMO4, FMO5, FNBP1, FNDC3A, FNIP2, FNTA, FOCAD,
FOS, FOSB, FOXA3, FOXC1, FOXI3, FOXJ2, FOXJ3, FOXK1, FOXK2, FOXM1, FOXN3, FOXP1, FOXRED1, FOXRED2, FRAT1, FRAT2, FRG1, FRMD6, FRS2, FRS3, FSAF1, FSCN1, FSD1L, FSIP1, FSTL3,
FTCDNL1, FTH1, FTSJ1, FTSJ3, FUBP1, FUBP3, FUCA1, FUNDC2, FURIN, FUT4, FUT8, FUZ, FXN, FXR2, FYB1, FYN, FYTTD1, FZD5, FZD6, FZD7, FZD9, FZR1, G2E3, G3BP1, G3BP2,
GAB1, GAB2, GABARAP, GABARAPL2, GABPA, GABPB1, GABPB2, GADD45B, GADD45GIP1, GAK, GALC, GALE, GALK2, GALNT11, GALNT14, GALNT16, GALT, GANC, GAPDH, GAPT, GAPVD1, GAR1, GARIN5A, GAS2, GAS7,
GATA6, GATAD1, GATAD2B, GATB, GATC, GATM, GBA1, GBA2, GBP3, GBP4, GCA, GCC1, GCC2, GCDH, GCFC2, GCHFR, GCLC, GCLM, GCSAML, GDF5, GDF9, GDI2, GDNF, GEMIN4, GEMIN6,
GEMIN7, GEMIN8, GEN1, GET1, GET3, GET4, GFER, GFI1B, GFM1, GFM2, GFOD1, GFOD2, GFPT1, GFUS, GGA1, GGA2, GGA3, GGACT, GGCX, GGNBP2, GGPS1, GID8, GIGYF2, GINS1, GINS2,
GIPC2, GK5, GLB1, GLCCI1, GLCE, GLI1, GLIPR1, GLIPR2, GLMN, GLO1, GLRX2, GLRX3, GLRX5, GLS2, GLT8D1, GLUL, GLYCTK, GLYR1, GMIP, GMNN, GMPPB, GMPR2, GNA13, GNA15, GNAI1,
GNAI2, GNAQ, GNAS, GNAT2, GNB1, GNB1L, GNB2, GNB4, GNE, GNG2, GNG3, GNG4, GNG5, GNG8, GNL1, GNL3, GNL3L, GNPAT, GNPNAT1, GNPTG, GOLGA1, GOLGA2, GOLGA3, GOLGA4, GOLGB1,
GOLM2, GOLPH3, GON4L, GORASP1, GOSR2, GPAA1, GPANK1, GPAT3, GPAT4, GPATCH11, GPATCH3, GPATCH4, GPBP1L1, GPCPD1, GPHN, GPHRA, GPLD1, GPN1, GPN2, GPN3, GPNMB, GPR107, GPR108, GPR137C, GPR146,
GPR160, GPR176, GPR19, GPR21, GPR3, GPRC5B, GPSM1, GPSM3, GPT2, GPX4, GRAMD1A, GRAMD1B, GRAMD2A, GRAMD4, GRB2, GRK2, GRK4, GRK5, GRPEL1, GRPEL2, GRSF1, GSAP, GSE1, GSK3A, GSK3B,
GSN, GSPT1, GSR, GSTA4, GSTCD, GSTO2, GSTP1, GTF2A2, GTF2B, GTF2E1, GTF2F1, GTF2H1, GTF2H3, GTF2H5, GTF2I, GTF3A, GTF3C1, GTF3C2, GTF3C3, GTF3C4, GTF3C5, GTF3C6, GTPBP1, GTPBP10, GTPBP2,
GTPBP3, GTPBP4, GTPBP6, GTPBP8, GUCD1, GUK1, GUSB, GVQW3, GXYLT1, GYPE, GYS1, H1-10, H1-2, H1-3, H2AC11, H2AC12, H2AC14, H2AC18, H2AC20, H2AC21, H2AC25, H2AC4, H2AC6, H2AC7, H2AZ1,
H2AZ2, H2BC11, H2BC12, H2BC14, H2BC17, H2BC18, H2BC21, H2BC26, H2BC3, H2BC4, H2BC5, H3-3A, H3C1, H4C1, HACD2, HACD3, HACE1, HACL1, HADH, HADHA, HADHB, HAPSTR1, HARBI1, HAS3, HAUS2,
HAUS3, HAUS7, HAUS8, HAX1, HBP1, HCCS, HCFC1, HCLS1, HCN3, HDAC1, HDAC2, HDAC4, HDAC5, HDAC7, HDDC2, HDDC3, HDGF, HDGFL2, HDGFL3, HDHD5, HDIP1, HDLBP, HEATR5B, HEBP1, HEBP2,
HECTD3, HECTD4, HECW2, HELLS, HELQ, HELZ, HEMGN, HEMK1, HEMK2, HERC3, HERC4, HERPUD2, HESX1, HEXA, HEXB, HEXD, HEXIM1, HEXIM2, HFM1, HGS, HHAT, HHEX, HIBADH, HIF1A, HIF1AN,
HIGD2A, HIGD2B, HIKESHI, HINFP, HIP1, HIPK1, HIPK3, HIRA, HIRIP3, HIVEP2, HJURP, HJV, HK2, HLA-A, HLA-B, HLA-DMB, HLF, HLTF, HM13, HMBOX1, HMCES, HMG20B, HMGA1, HMGA2, HMGB1,
HMGB2, HMGN1, HMGN2, HMGN3, HMGN5, HMGXB4, HMMR, HNRNPA1, HNRNPA2B1, HNRNPA3, HNRNPAB, HNRNPD, HNRNPDL, HNRNPF, HNRNPH1, HNRNPH3, HNRNPK, HNRNPL, HNRNPU, HNRNPUL1, HOMER1, HOOK1, HOXA10, HOXA11, HOXA4,
HOXA7, HOXA9, HOXB3, HOXB8, HP1BP3, HPD, HPDL, HPGD, HPRT1, HPS1, HPS4, HPS5, HPSE, HRAS, HS2ST1, HSBP1, HSD11B1L, HSD17B12, HSD17B4, HSD17B6, HSDL2, HSP90AA1, HSP90AB1, HSP90B1, HSPA14,
HSPA1A, HSPA1B, HSPA4, HSPA5, HSPA6, HSPA8, HSPA9, HSPB1, HSPBAP1, HSPBP1, HSPD1, HSPE1, HSPE1-MOB4, HSPH1, HTR5A, HUS1, HYAL3, HYCC1, HYOU1, IAH1, IARS1, IBA57, ICA1L, ICAM1, ICAM2,
ICAM4, ICE1, ICE2, IDE, IDH1, IDH2, IDH3A, IDH3B, IDS, IER3IP1, IER5, IER5L, IFI16, IFI27L1, IFIH1, IFIT5, IFITM10, IFNAR1, IFRD1, IFRD2, IFT122, IFT140, IFT38, IFT46, IFT52,
IFT56, IFT57, IFT70A, IFT70B, IFT74, IFT80, IFT81, IGF1R, IGF2BP1, IGF2BP2, IGF2BP3, IGFBP2, IGHJ1, IGHJ2, IGHMBP2, IGLV3-1, IK, IKBKB, IKZF1, IKZF4, IKZF5, IL10RA, IL12RB2, IL17D, IL23A,
IL27RA, IL2RB, IL34, IL4I1, IL5, IL5RA, IL6R, ILF2, ILF3, ILRUN, IMMP2L, IMP4, IMPA1, IMPA2, IMPACT, IMPDH2, INAFM1, INF2, ING1, ING4, ING5, INHA, INHBA, INKA2, INO80,
INO80C, INO80D, INO80E, INPP1, INPP5D, INPP5E, INPP5F, INPP5K, INPPL1, INSIG1, INSM2, INTS1, INTS10, INTS12, INTS13, INTS15, INTS2, INTS4, INTS5, INTS6, INTS7, INTS9, INTU, INVS, IP6K1,
IPO11, IPO13, IPO4, IPO5, IPO7, IPO8, IPO9, IPPK, IQCB1, IQCC, IQCE, IQGAP2, IRAG2, IRAK1BP1, IRAK3, IRAK4, IREB2, IRF1, IRF2, IRF2BP2, IRF2BPL, IRF5, IRF9, IRGQ, IRS2,
ISCA1, ISCA2, ISCU, ISG20L2, IST1, ITFG1, ITFG2, ITGA4, ITGA5, ITGA6, ITGA7, ITGAV, ITGB2, ITGB3BP, ITGB4, ITK, ITPKC, ITPR2, ITPRID2, ITSN1, ITSN2, IWS1, JADE1, JADE2, JADE3,
JAG1, JAGN1, JAK2, JAM3, JDP2, JKAMP, JMJD1C, JMJD6, JMJD7, JMJD8, JMY, JOSD1, JRK, JSRP1, JTB, JUN, JUND, JUP, KANK1, KANSL1L, KANSL2, KANSL3, KAT14, KAT2B, KAT5,
KAT6B, KAT7, KAT8, KATNAL1, KATNAL2, KATNB1, KATNBL1, KAZALD1, KBTBD2, KBTBD3, KBTBD4, KCMF1, KCNAB2, KCNC4, KCNG3, KCNH1, KCNH4, KCNIP2, KCNIP4, KCTD10, KCTD12, KCTD13, KCTD15, KCTD16, KCTD17,
KCTD2, KCTD20, KCTD5, KCTD7, KDELR1, KDM1B, KDM2A, KDM2B, KDM3B, KDM4A, KDM4C, KDM5A, KDM5B, KDM5C, KDM5D, KDM6A, KDM7A, KDSR, KEAP1, KEL, KHDC1, KHDC4, KHDRBS1, KHK, KHNYN,
KHSRP, KIAA0232, KIAA0319L, KIAA0586, KIAA0825, KIAA1328, KIAA1549, KIAA1586, KIAA1614, KIAA1671, KIF14, KIF15, KIF16B, KIF18A, KIF18B, KIF1B, KIF20B, KIF22, KIF23, KIF26B, KIF2A, KIF2C, KIF6, KIF9, KIFAP3,
KIFC1, KIRREL3, KLF10, KLF11, KLF3, KLF4, KLF5, KLF6, KLF7, KLHDC2, KLHDC4, KLHDC9, KLHL18, KLHL23, KLHL24, KLHL27, KLHL28, KLHL35, KLHL42, KLHL5, KLHL6, KLHL7, KLHL8, KLLN, KLRG2,
KMO, KMT2B, KMT2C, KMT2D, KMT2E, KMT5A, KMT5B, KMT5C, KNL1, KNTC1, KPNA1, KPNA2, KPNB1, KPTN, KRABD2, KRABD3, KRABD5, KRAS, KRR1, KRT1, KRT10, KRT10-AS1, KRTAP19-2, KRTAP9-6, KRTCAP2,
KXD1, KYAT1, L2HGDH, L3HYPDH, L3MBTL3, LACC1, LACTB2, LAIR1, LAMC3, LAMP1, LAMTOR1, LAMTOR3, LAMTOR5, LAP3, LARP1, LARP4, LARP7, LARS1, LARS2, LBH, LBHD1, LBR, LCA5, LCLAT1, LCORL,
LCP1, LDAH, LDB1, LDHA, LDHB, LDLR, LDLRAD4, LEMD2, LENG8, LEPR, LEPROTL1, LETM1, LETMD1, LGALS8, LGR4, LHX2, LHX6, LIAS, LIAT1, LIG1, LIG4, LIMD1, LIMD2, LIMS1, LIN28B,
LIN9, LIPA, LIPE, LIPT1, LITAF, LLGL2, LLPH, LMAN1, LMAN2, LMBR1, LMBRD1, LMF2, LMNA, LMNTD2, LMO2, LMO4, LMO7, LNP1, LNPEP, LONP1, LONP2, LONRF1, LPAR1, LPAR2, LPAR3,
LPCAT4, LPIN2, LPXN, LRATD2, LRBA, LRCH1, LRCH3, LRCH4, LRGUK, LRIF1, LRIG1, LRMDA, LRP10, LRP1B, LRP3, LRP6, LRR1, LRRC1, LRRC14, LRRC23, LRRC27, LRRC28, LRRC37A3, LRRC37B, LRRC40,
LRRC41, LRRC45, LRRC47, LRRC57, LRRC61, LRRC63, LRRC70, LRRC71, LRRC8A, LRRC8B, LRRC8C, LRRC8D, LRRFIP1, LRRFIP2, LRRIQ3, LRRK2, LRSAM1, LRTOMT, LSG1, LSM1, LSM12, LSM14A, LSM3, LSM5, LSM7,
LSM8, LSR, LST1, LTA4H, LTAP1, LTBP3, LTBP4, LTN1, LTV1, LUC7L, LUZP1, LY75, LYN, LYPLAL1, LYRM1, LYRM4, LYRM9, LYSET, LYSMD1, LYSMD3, LZIC, LZTFL1, LZTR1, LZTS3, M6PR,
MACF1, MACIR, MACO1, MACROD1, MAD1L1, MAD2L1BP, MADCAM1, MADD, MAEA, MAF1, MAGEF1, MAGIX, MAGOH, MAGOHB, MAIP1, MAK16, MAML1, MAML2, MAML3, MAN1A1, MAN1A2, MAN1B1, MAN2A2, MAN2B2, MAN2C1,
MANBA, MAP1LC3B, MAP2, MAP2K4, MAP2K7, MAP3K10, MAP3K11, MAP3K12, MAP3K13, MAP3K7, MAP3K8, MAP4K1, MAP4K3, MAP4K4, MAP4K5, MAP6D1, MAP7D1, MAPK1, MAPK10, MAPK14, MAPK1IP1L, MAPK6, MAPK8, MAPK8IP3, MAPKAP1,
MAPKAPK5, MAPKBP1, MAPRE2, MARCHF10, MARCHF2, MARCHF5, MARCHF6, MARCHF7, MARCHF8, MARF1, MARK2, MARK3, MARK4, MARVELD1, MASP2, MAST1, MAST2, MASTL, MAT2A, MATCAP2, MATN1, MATR3, MAU2, MAVS, MAX,
MAZ, MBD1, MBD3L1, MBD5, MBD6, MBNL1, MBNL3, MBOAT7, MCAT, MCCC1, MCCC2, MCEE, MCFD2, MCL1, MCM2, MCM3AP, MCM4, MCM5, MCM7, MCM8, MCM9, MCOLN1, MCPH1, MCRIP2, MCRS1,
MCTP1, MCU, MDC1, MDGA1, MDH1, MDH1B, MDK, MDM2, MDM4, ME2, ME3, MEAF6, MECOM, MECR, MED1, MED13, MED13L, MED14, MED15, MED18, MED20, MED22, MED23, MED25, MED28,
MED29, MED30, MED31, MED6, MEF2A, MEF2B, MEF2C, MEF2D, MEGF9, MEIOC, MEIS1, MELTF, MEMO1, MEPCE, METAP1, METTL1, METTL13, METTL14, METTL16, METTL17, METTL21A, METTL22, METTL23, METTL25, METTL25B,
METTL26, METTL2A, METTL2B, METTL3, METTL9, MEX3B, MEX3C, MFAP1, MFAP4, MFF, MFGE8, MFN2, MFNG, MFSD1, MFSD11, MFSD12, MFSD6, MGA, MGAT1, MGAT2, MGAT4B, MGMT, MGST3, MIA2, MIB1,
MIB2, MICAL3, MICALL1, MICU1, MICU2, MICU3, MIDN, MIEF1, MIEN1, MIER1, MIIP, MILR1, MIMS1, MINDY2, MINPP1, MIOS, MIR1915HG, MIS12, MIS18A, MIX23, MKI67, MKKS, MKLN1, MKNK1, MKNK2,
MKRN1, MKRN2, MKRN3, MKS1, MKX, MLEC, MLF2, MLH1, MLLT1, MLLT10, MLLT3, MLLT6, MLST8, MLXIP, MLYCD, MMAA, MMACHC, MMGT1, MMP16, MMP24OS, MMS19, MMS22L, MMUT, MNAT1, MND1,
MNT, MOAP1, MOB1A, MOB3A, MOB3B, MOCOS, MOCS3, MOK, MON1A, MON1B, MORC2, MORF4L1, MORF4L2, MOSPD2, MOSPD3, MOV10, MOXD1, MPC1, MPC2, MPDU1, MPG, MPHOSPH10, MPO, MPPE1, MPPED2,
MPST, MPV17, MR1, MRE11, MRFAP1, MRPL1, MRPL12, MRPL13, MRPL16, MRPL17, MRPL18, MRPL20, MRPL21, MRPL27, MRPL28, MRPL3, MRPL32, MRPL34, MRPL35, MRPL36, MRPL38, MRPL4, MRPL40, MRPL42, MRPL44,
MRPL47, MRPL48, MRPL50, MRPL51, MRPL52, MRPL53, MRPL54, MRPL55, MRPL57, MRPL58, MRPS10, MRPS15, MRPS16, MRPS18B, MRPS18C, MRPS2, MRPS21, MRPS23, MRPS24, MRPS27, MRPS31, MRPS34, MRPS35, MRPS5, MRPS7,
MRPS9, MRTFA, MS4A14, MS4A7, MSH3, MSH6, MSI2, MSL1, MSL2, MSL3, MSMP, MST1, MT-ATP6, MT-CO1, MT-CO3, MT-ND1, MT-ND3, MT-ND4, MT-ND4L, MT-ND5, MT-ND6, MTA2, MTA3, MTAP, MTBP,
MTCH2, MTCP1, MTDH, MTERF2, MTERF3, MTERF4, MTF1, MTF2, MTFR2, MTHFD1L, MTHFD2, MTHFD2L, MTHFS, MTIF2, MTMR10, MTMR12, MTMR3, MTMR4, MTMR9, MTNAP1, MTO1, MTPAP, MTPN, MTR, MTRES1
